# hypokalemic periodic paralysis, type 2

Organism: Homo sapiens
Source: GenCC gene-disease validity submissions

Genes (1):
- SCN4A (sodium voltage-gated channel alpha subunit 4): strong (autosomal dominant, Genomics England PanelApp); strong (autosomal dominant, Labcorp Genetics (formerly Invitae)) PMID:10944223 PMID:17898326; definitive (autosomal dominant, G2P) PMID:10599760 PMID:10851391

Identifier: MONDO:0013234
